Gene set: Plaque, Amyloid
Species: Homo sapiens
Database: Harmonizome dataset HuGE Navigator Gene-Phenotype Associations
Set type: phenotype
Association: gene-phenotype associations by automated GWAS curation
Measurement: genetic association by text-mining

Genes (21):
ABCA7, APBB2, APOE, APP, ARID1B, BCHE, C12orf75, CLU, CR1, EDIL3, EFNA5, EPHA1, GSK3B, ITGA1, ITGA6, MAPT, NFIB, NUAK1, PICALM, PIK3R1, TTR
